negative regulation of cytokine production involved in inflammatory response
Mus musculus, Gene Ontology annotations

Any process that stops, prevents or reduces the frequency, rate or extent of cytokine production involved in inflammatory response.

Identifier: GO:1900016
Parent terms: is a negative regulation of cytokine production; is a regulation of cytokine production involved in inflammatory response
Regulates: negatively regulates cytokine production involved in inflammatory response
Aspect: biological process
Evidence codes: IBA biological aspect of ancestor; IDA direct assay; IEA electronic annotation; IGI genetic interaction; IMP mutant phenotype; ISO sequence orthology; ISS sequence or structural similarity

Genes annotated directly (28):
- Macir (macrophage immunometabolism regulator): acts upstream of or within, IMP (negatively regulates cytokine production involved in inflammatory response) PMID:26316022 | involved in, IBA
- Pla2g10 (phospholipase A2, group X): acts upstream of or within, IMP (has input Tnf) PMID:26828067; IMP (has input Il17a) PMID:26828067; IMP (has input Il22) PMID:26828067; IMP (has input Il1b) PMID:26828067; 1 more
- Sirpa (signal-regulatory protein alpha): involved in, IMP (occurs in macrophage; part of cellular response to lipopolysaccharide) PMID:17954568; IGI with RNAcentral:URS00002075FA_10090 (occurs in macrophage; part of cellular response to lipopolysaccharide) PMID:23562609
- Jak2 (Janus kinase 2): acts upstream of or within, ISO | involved in, IDA PMID:16025117
- Chrna7 (cholinergic receptor, nicotinic, alpha polypeptide 7): involved in, IDA PMID:12508119; IDA PMID:16025117; IDA PMID:20706987; IEA
- Appl2 (adaptor protein, phosphotyrosine interaction, PH domain and leucine zipper containing 2): involved in, IMP PMID:25328665
- Zc3h12a (zinc finger CCCH type containing 12A): involved in, IDA PMID:21616078
- Ephb2 (Eph receptor B2): involved in, ISO; IEA
- Pdcd4 (programmed cell death 4): involved in, IMP (has input Il4; occurs in splenocyte; has input Il10; occurs in splenocyte; has input Ifng) PMID:17114484; IMP (part of cellular response to lipopolysaccharide; has input Il10) PMID:19946272
- Ppara (peroxisome proliferator activated receptor alpha): acts upstream of, ISO
- Stat3 (signal transducer and activator of transcription 3): acts upstream of or within, ISO | involved in, IDA PMID:16025117; IDA PMID:20706987
- Ikbkb (inhibitor of kappaB kinase beta): acts upstream of or within, ISO | involved in, ISO
- Abcd2 (ATP-binding cassette, sub-family D member 2): involved in, IMP PMID:18723473; IEA
- Cuedc2 (CUE domain containing 2): acts upstream of or within, IMP (negatively regulates cytokine production involved in inflammatory response) PMID:24882011; ISO
- Pycard (PYD and CARD domain containing): involved in, ISS; IEA; ISO
- Il1r2 (interleukin 1 receptor, type II): acts upstream of or within, IMP PMID:23395675
- Abcd1 (ATP-binding cassette, sub-family D member 1): involved in, IMP PMID:18723473; IEA
- Adcy7 (adenylate cyclase 7): involved in, IMP PMID:20505140
- Spink7 (serine peptidase inhibitor, Kazal type 7 (putative)): acts upstream of or within, IMP (occurs in colon; has input Ccl11) PMID:33722746; IMP (occurs in colon; has input Cxcl1) PMID:33722746; IMP (occurs in colon; has input Cxcl5) PMID:33722746; IMP (occurs in colon; has input Ccl17) PMID:33722746; 6 more
- Nfkbia (nuclear factor of kappa light polypeptide gene enhancer in B cells inhibitor, alpha): acts upstream of or within, ISO | involved in, IEA; ISO
- Ezh2 (enhancer of zeste 2 polycomb repressive complex 2 subunit): involved in, ISO; IEA
- Mefv (Mediterranean fever): involved in, ISS; ISO
- Nlrc3 (NLR family, CARD domain containing 3): involved in, IMP PMID:24560620
- Prkca (protein kinase C, alpha): acts upstream of or within, ISO | involved in, IDA PMID:21083424
- Hmox1 (heme oxygenase 1): involved in, IDA PMID:21083424
- Apod (apolipoprotein D): involved in, ISS; IEA; ISO
- Trem2 (triggering receptor expressed on myeloid cells 2): involved in, IMP (occurs in cornea) PMID:29887864
- Extl3 (exostosin-like glycosyltransferase 3): involved in, IDA (part of negative regulation of inflammatory response) PMID:28811323

Genes annotated directly: involved in, IEA; ISO (5):
- Chid1 (chitinase domain containing 1)
- Nfkb1 (nuclear factor of kappa light polypeptide gene enhancer in B cells 1, p105)
- F2 (coagulation factor II)
- Zfp36 (zinc finger protein 36)
- Rela (Rela proto-oncogene, NFKB subunit)

Genes annotated directly: acts upstream of or within, ISO (5):
Ccl7, Ccr1l1, Ccr1, Map3k7, Tlr4
